natural killer cell mediated immunity
Homo sapiens, Gene Ontology annotations

The promotion of an immune response by natural killer cells through direct recognition of target cells or through the release of cytokines.

Identifier: GO:0002228
Synonyms: NK cell mediated immunity
Parent terms: is a lymphocyte mediated immunity; is a innate immune response
Child terms with annotated genes: natural killer cell mediated immune response to tumor cell (1); natural killer cell mediated cytotoxicity (35)
Aspect: biological process
Evidence codes: IBA biological aspect of ancestor; IDA direct assay

Genes annotated directly (6):
- KLRC2 (killer cell lectin like receptor C2): involved in, IDA PMID:18448674; IBA
- KLRC4 (killer cell lectin like receptor C4): involved in, IBA
- TYROBP (transmembrane immune signaling adaptor TYROBP): involved in, IDA PMID:9655483
- KLRD1 (killer cell lectin like receptor D1): involved in, IDA PMID:18448674; IBA
- KLRC3 (killer cell lectin like receptor C3): involved in, IBA
- KLRC1 (killer cell lectin like receptor C1): involved in, IBA

Further genes annotated to more specific terms (35):
- ARL8B (ARF like GTPase 8B)
- CD2 (CD2 molecule)
- CD226 (CD226 molecule)
- CEBPG (CCAAT enhancer binding protein gamma)
- CLEC2A (C-type lectin domain family 2 member A)
- CORO1A (coronin 1A)
- FCGR3A (Fc gamma receptor IIIa)
- GRB2 (growth factor receptor bound protein 2)
- GSDMB (gasdermin B)
- GZMB (granzyme B)
- HCST (hematopoietic cell signal transducer)
- KIF5B (kinesin family member 5B)
- KIR3DL1 (killer cell immunoglobulin like receptor, three Ig domains and long cytoplasmic tail 1)
- KLRF2 (killer cell lectin like receptor F2)
- KLRK1 (killer cell lectin like receptor K1)
- LYST (lysosomal trafficking regulator)
- MICA (MHC class I polypeptide-related sequence A)
- NECTIN2 (nectin cell adhesion molecule 2)
- NFKBIZ (NFKB inhibitor zeta)
- NKG7 (natural killer cell granule protein 7)
- PIK3CB (phosphatidylinositol-4,5-bisphosphate 3-kinase catalytic subunit beta)
- PIK3R1 (phosphoinositide-3-kinase regulatory subunit 1)
- PLEKHM2 (pleckstrin homology and RUN domain containing M2)
- PVR (PVR cell adhesion molecule)
- RAET1E (retinoic acid early transcript 1E)
- RAET1G (retinoic acid early transcript 1G)
- RAET1L (retinoic acid early transcript 1L)
- SLAMF7 (SLAM family member 7)
- TUBB (tubulin beta class I)
- TUBB4B (tubulin beta 4B class IVb)
- ULBP1 (UL16 binding protein 1)
- ULBP2 (UL16 binding protein 2)
- ULBP3 (UL16 binding protein 3)
- VAMP7 (vesicle associated membrane protein 7)
- VAV1 (vav guanine nucleotide exchange factor 1)
